Transcription factor: SGSM2 (small G protein signaling modulator 2)
Species: Homo sapiens
Database: ChEA3 tissue library, other lower GI
Content: genes co-expressed with the factor in samples of this tissue

Co-expressed genes (300):
NUMA1, KAT2A, RP11-1212A22.4, SUN2, TUBGCP6, ZSWIM8, MATCAP1, NRBP2, CICP14, TAF1C, SNRNP70, WDR6, INPPL1, MAPK8IP3, ADCY6, SIN3B, THBS3, MTA1, TBC1D9B, TTLL3, SLC35E2B, VASH1, EVL, ZNF512B, AKAP8L,
D2HGDH, AC138969.4, MAN2A2, LENG8, CRAMP1, CLK2, NXF1, KLC2, CCNL2, ANAPC2, AKT1, TSC2, ACAP3, NPIPA1, MAN2C1, DGCR8, STK25, SYNGAP1, RP11-206L10.2, SRRM2, U2AF2, CROCC, FAM219B, ARHGEF1, RGL2,
CDK5RAP3, SRRT, UBA1, MLLT6, NISCH, ZMIZ2, RP11-22B23.2, TAOK2, MAST2, SEMA4C, CCDC57, SOX13, PKD1, ILF3, PLXNB1, CSPG4P10, INTS3, SLC39A7, PLCG1, ATXN2L, TMEM184B, AP1G2, VPS52, DDX11, KATNIP,
LSS, GORASP1, ATXN7L3, DENND4B, RAB1B, TEPSIN, ATG16L2, TSPAN17, PPP6R2, PICK1, SUGP2, PCBP1, RP11-434D2.10, GIGYF1, TSPOAP1, ADAM33, ZNF76, PFKL, KB-1269D1.8, TYK2, ARAP1, TMEM94, ZNF862, CNOT12, RUSF1,
NFE2L1, MAZ, TBCD, MDC1, CDK9, AC096582.9, SF1, CALML6, DDX39B, PLA2G6, MOV10, BRD2, ARFGAP1, CSNK1E, GOLGA2P7, CS, PXN, PNPLA7, RP11-344N17.15, EDC4, HDAC10, TNS2, OS9, RP11-949J7.8, PKD1P6,
PLXNB2, LZTS2, OBSL1, DMPK, NBEAL2, CYTH2, PLEKHG5, RXRB, RP1-300I2.2, RP11-1212A22.1, SEC14L1, TAP1, RPL23AP42, FHIP2B, ARHGEF25, EXOC7, NUP210, CCAR2, NUCB1, CD81, HMGN2P15, PPIL2, LZTR1, GOLGA2P10, ZNF316,
PBX2, FLII, HDAC6, ABHD17A, RPL3, SSRP1, CDK10, NIBAN2, PKD1P1, COL18A1, USP19, CTC-281F24.5, MCM3AP, CHD3, UPF1, FOXK2, TBC1D16, CALCOCO1, PARP10, TNPO2, CUL9, TCIRG1, RP5-1061H20.3, SLC4A2, MAU2,
PDCD6, CLCN7, FBXL19, FAM156A, UBTF, ACIN1, GRIPAP1, P4HB, PITPNM2, POFUT2, CICP4, LRP4, CELSR1, CSAD, INPP5E, GGA3, MBD6, AKAP17A, CTTN, DNAJC5, LAMB2, PCNX3, GOLGA8B, GFOD3P, CPSF1,
FBH1, ARIH2, STAT6, SGSM3, COL7A1, PCGF3, COG4, ENGASE, ZNF783, AMPD2, INTS1, SMPD4, FBRS, STK36, ATN1, MPRIP, HGS, SSPOP, SREBF2, ODF2, MAEA, POLG, NEURL4, LMNTD2, KDM5C,
SPATA20, MLXIP, ATF6B, ZNF276, CICP3, RP4-669L17.8, SLC25A29, ABCD4, SUPT5H, CIRBP, PABPN1, MIB2, EML3, WASH5P, SEMA3F, VPS37B, CTDSP1, OR7E154P, SLC38A10, HSF4, RTEL1, CFAP410, ARHGAP33, MYO9B, SYVN1,
EIF4H, PGGHG, DENND2B, TMEM259, NSUN5P1, ISY1-RAB43, TMEM278, PRRC2A, EEF2, KMT2B, RP11-384K6.6, TMEM63A, SCRIB, WDTC1, SBF1, TRIM25, SH2B1, PAN2, FKBP4, CTB-50L17.10, ST6GALNAC6, KCNC3, FAM193B, RP11-958N24.1, AGAP6,
RNF215, PHKA2, ADCY7, SMG5, PLXND1, ING5, GYS1, STIM1, DNM2, LAMA5, PAQR4, DUS1L, PCED1A, BAG6, MINK1, RHOT2, ECHDC2, GABBR1, ADAMTSL4, GGA2, ARHGEF17, EIF4G1, COPG1, GTF2IP20, CENPT
